abdominal 6 neuroblast NB5-2
Drosophila melanogaster, FlyBase phenotype annotations (phenotypic class, or the anatomical structure affected)

Any neuroblast NB5-2 (FBbt:00001376) that is part of some abdominal segment 6 (FBbt:00000027).

Identifier: FBbt:00003614
Synonyms: A6 neuroblast 6; A6 neuroblast NB5-2; abdominal 6 neuroblast 6; abdominal 6 neuroblast NB5-2; abdominal 6 ventro-medial neuroblast; neuroblast 6 of abdominal segment 6
Parent terms: is a abdominal neuroblast NB5-2; is a anterior abdominal neuroblast; part of abdominal segment 6

Genes whose perturbation gives this phenotype (1):
- mud (mushroom body defect): mud<2> PMID:8313986
